# ABprpapap

Organism: Caenorhabditis elegans
Source: WormBase anatomy annotations

embryonic cell

Genes expressed here (6):
- hlh-2 (Helix-loop-helix protein hlh-2): WBPaper00002826
- elt-6 (Transcription factor elt-6): WBPaper00040986; WBPaper00004833
- ten-1 (EGF-like domain-containing protein;Teneurin-1;Tox-GHH domain-containing protein): WBPaper00025239
- egl-18 (Putative transcription factor egl-18): WBPaper00004833
- pes-1 (Forkhead box protein pes-1): WBPaper00001926
- hcp-3 (Histone H3-like centromeric protein hcp-3): uncertain, WBPaper00005281

Genes expressed here: WBPaper00040986 (26):
- ceh-21 (Homeobox protein ceh-21)
- dhhc-10 (Palmitoyltransferase)
- eor-1 (C2H2-type domain-containing protein;Zinc finger protein)
- egl-27 (Egg-laying defective protein 27;GATA-type domain-containing protein)
- myrf-2 (Myelin regulatory factor homolog 2, N-terminal)
- saeg-2 (Suppressor of activated egl-4 protein 2)
- pbrm-1 (Bromo domain-containing protein;HMG box domain-containing protein)
- attf-4 (AT hook-containing protein attf-4)
- die-1 (C2H2-type domain-containing protein)
- cnd-1 (Neurogenic differentiation factor 1)
- B0310.2 (C2H2-type domain-containing protein;Putative zinc finger protein B0310.2)
- nfyb-1 (Nuclear transcription factor Y subunit nfyb-1)
- ceh-36 (Homeobox protein ceh-36)
- dsl-1 (Delta-like protein dsl-1)
- C25D7.10 (TPT domain-containing protein)
- glp-1 (glp-1/Notch intracellular domain)
- sup-37 (C2H2-type domain-containing protein)
- ceh-41 (Homeobox domain-containing protein)
- lin-26 (Transcription factor lin-26)
- fkh-4 (Forkhead box protein fkh-4)
- sdz-38 (C2H2-type domain-containing protein)
- ceh-6 (Homeobox protein ceh-6)
- ceh-27 (Homeobox domain-containing protein)
- eef-1A.1 (Elongation factor 1-alpha)
- swsn-7 (ARID domain-containing protein;SWI/SNF chromatin remodeling complex subunit swsn-7)
- sdz-28 (BTB domain-containing protein)

Identifier: WBbt:0006211
Parent terms: is a embryonic cell
